GO term: L-arginine transmembrane transport
Species: Gallus gallus
Database: Gene Ontology annotations
Description: The directed movement of L-arginine across a membrane.
Identifier: GO:1903826
Parent terms: is a L-alpha-amino acid transmembrane transport; is a basic amino acid transmembrane transport
Child terms with annotated genes: L-arginine import across plasma membrane (4)
Aspect: biological process
Evidence codes: IBA biological aspect of ancestor; IEA electronic annotation; ISS sequence or structural similarity

Genes annotated directly (1):
- PQLC2 (PQ loop repeat containing 2): involved in, IBA; IEA; ISS

Genes annotated directly: involved in, IEA (4):
SLC25A29, SLC38A4, SLC7A1, SLC7A6

Further genes annotated to more specific terms (3):
LACAAT2L, SLC7A2, SLC7A3
